GO0033689 negative regulation of osteoblast proliferation
Homo sapiens, miEAA, miRWalk GO mature

microRNAs (52):
- hsa-miR-34a-5p
- hsa-let-7a-5p
- hsa-miR-153-3p
- hsa-miR-16-5p
- hsa-miR-192-5p
- hsa-miR-181c-5p
- hsa-miR-148a-3p
- hsa-miR-20a-5p
- hsa-miR-29b-3p
- hsa-miR-375-3p
- hsa-miR-34b-3p
- hsa-miR-215-5p
- hsa-miR-214-3p
- hsa-miR-630
- hsa-miR-1-3p
- hsa-miR-103a-3p
- hsa-miR-181a-5p
- hsa-miR-335-5p
- hsa-miR-143-3p
- hsa-miR-877-5p
- hsa-miR-21-5p
- hsa-miR-136-5p
- hsa-miR-15b-5p
- hsa-miR-196b-5p
- hsa-miR-296-5p
- hsa-miR-195-5p
- hsa-miR-200b-3p
- hsa-miR-125b-5p
- hsa-miR-29c-3p
- hsa-miR-193b-3p
- hsa-miR-449a
- hsa-miR-29a-3p
- hsa-miR-24-2-5p
- hsa-miR-34c-5p
- hsa-miR-124-3p
- hsa-miR-365a-3p
- hsa-miR-181d-5p
- hsa-miR-18a-5p
- hsa-miR-34b-5p
- hsa-miR-204-5p
- hsa-miR-155-5p
- hsa-miR-17-5p
- hsa-miR-328-3p
- hsa-miR-429
- hsa-miR-181b-5p
- hsa-miR-7-5p
- hsa-miR-15a-5p
- hsa-miR-451a
- hsa-miR-200a-3p
- hsa-miR-182-5p
- hsa-miR-200c-3p
- hsa-miR-96-5p
